# Hemophagocytosis

Organism: Homo sapiens
Source: Human Phenotype Ontology gene annotations

Phagocytosis by macrophages of erythrocytes, leukocytes, platelets, and their precursors in bone marrow and other tissues.

Genes with this phenotype in their diseases (17):
- SLC7A7 (solute carrier family 7 member 7): Lysinuric protein intolerance (ORPHA:470, frequent); lysinuric protein intolerance (OMIM:222700)
- TLR8 (toll like receptor 8): immunodeficiency 98 with autoinflammation, X-linked (OMIM:301078, 1/6)
- LYST (lysosomal trafficking regulator): Chédiak-Higashi syndrome (ORPHA:167, very frequent); Chediak-Higashi syndrome (OMIM:214500)
- PRF1 (perforin 1): Familial hemophagocytic lymphohistiocytosis (ORPHA:540, very frequent); familial hemophagocytic lymphohistiocytosis 2 (OMIM:603553, 85/97)
- NHEJ1 (non-homologous end joining factor 1): Cernunnos-XLF deficiency (OMIM:611291, 2/2)
- RAB27A (RAB27A, member RAS oncogene family): Griscelli syndrome type 2 (OMIM:607624, 16/16); Griscelli syndrome type 2 (ORPHA:79477, very frequent)
- HAVCR2 (hepatitis A virus cellular receptor 2): Subcutaneous panniculitis-like T-cell lymphoma (ORPHA:86884, frequent); subcutaneous panniculitis-like T-cell lymphoma (OMIM:618398, very rare)
- CD27 (CD27 molecule): lymphoproliferative syndrome 2 (OMIM:615122, 5/25)
- STXBP2 (syntaxin binding protein 2): Familial hemophagocytic lymphohistiocytosis (ORPHA:540, very frequent); familial hemophagocytic lymphohistiocytosis 5 (OMIM:613101)
- SH2D1A (SH2 domain containing 1A): X-linked lymphoproliferative disease due to SH2D1A deficiency (OMIM:308240, 39/118)
- XIAP (X-linked inhibitor of apoptosis): X-linked lymphoproliferative disease due to XIAP deficiency (OMIM:300635, 4/9); X-linked lymphoproliferative disease due to SH2D1A deficiency (OMIM:308240, 39/118)
- RC3H1 (ring finger and CCCH-type domains 1): hemophagocytic lymphohistiocytosis, familial, 6 (OMIM:618998, 1/1)
- PIK3CG (phosphatidylinositol-4,5-bisphosphate 3-kinase catalytic subunit gamma): immunodeficiency 97 with autoinflammation (OMIM:619802, 1/1)
- UNC13D (unc-13 homolog D): familial hemophagocytic lymphohistiocytosis 3 (OMIM:608898); Familial hemophagocytic lymphohistiocytosis (ORPHA:540, very frequent)
- ZNFX1 (zinc finger NFX1-type containing 1): immunodeficiency 91 and hyperinflammation (OMIM:619644, 6/15)
- DNASE2 (deoxyribonuclease 2, lysosomal): autoinflammatory-pancytopenia syndrome due to DNASE2 deficiency (OMIM:619858, 1/1)
- STX11 (syntaxin 11): Familial hemophagocytic lymphohistiocytosis (ORPHA:540, very frequent); familial hemophagocytic lymphohistiocytosis 4 (OMIM:603552, 18/21)

Genes in whose patients this phenotype was looked for and not seen (6):
- CALR (calreticulin): myelofibrosis (OMIM:254450, 0/2)
- IFNG (interferon gamma): immunodeficiency 69 (OMIM:618963, 0/1)
- ITK (IL2 inducible T cell kinase): lymphoproliferative syndrome 1 (OMIM:613011, 0/2)
- JAK2 (Janus kinase 2): myelofibrosis (OMIM:254450, 0/2)
- MPL (MPL proto-oncogene, thrombopoietin receptor): myelofibrosis (OMIM:254450, 0/2)
- SH2B3 (SH2B adaptor protein 3): myelofibrosis (OMIM:254450, 0/2)

Further genes annotated to more specific terms (1):
- CBLB (Cbl proto-oncogene B)

Identifier: HP:0012156
Parent terms: is a Abnormal macrophage morphology
Child terms with annotated genes: Hepatic hemophagocytosis (1); Splenic hemophagocytosis (1)
